Organism: Mus musculus (genes given as human orthologs)
Source: Harmonizome dataset Allen Brain Atlas Adult Mouse Brain Tissue Gene Expression Profiles
Set type: tissue
Association: gene-tissue associations by differential expression of gene across tissues
Measurement: gene expression by in situ hybridization

High expression (507):
DIO3, GRP, PDE11A, CHRD, SLC24A3, RRS1, HNRNPK, PCDH19, CPT1C, CPNE2, SERTM1, GTF2F1, ENTREP2, AK4, SSBP2, AP3B2, IP6K1, GRIA1, PTPRG, CHL1, SLC8A1, ABCE1, WDR13, MED24, GINS3,
ZXDC, GMPR2, EIF3H, FIBCD1, GPATCH8, SLC9A2, MDP1, TPM3, STKLD1, CCN3, FLOT1, GPR161, PARM1, AASDH, FBLN2, SOCS2, CPSF6, GRK3, TRPC4, KCTD6, TSPAN13, XPOT, KPNA3, ANKZF1, SLIT3,
NPR3, ATP5MK, ADNP, DBR1, UNC5A, CPE, USP53, HNRNPC, EGLN2, RAB26, SLTM, KIF23, DDX25, APEX1, DCN, RPL22, MAP2K4, NOTUM, COQ8A, AP3D1, MRPL40, OR13C8, ARHGEF28, FOXG1, DARS1,
AFG3L2, TXNDC15, ABHD15, HSH2D, FBF1, TSPAN33, JPH4, KSR1, PEA15, ATP5PD, FBN2, MTFP1, TEX10, RBM10, COPZ2, STK38, C12orf57, CHRNA7, GABRA2, ATP6V1G2, TCEAL5, PTPDC1, MACC1, DDAH2, SNX12,
HTR3A, VSTM2B, GCFC2, PDHA1, SLC25A36, UXS1, ITGBL1, RAP2A, CYC1, LPL, FEM1A, MYADM, CHMP1A, THRA, COL20A1, THBS3, MEAF6, CPD, RFC2, NSMCE3, LUC7L3, GMPPB, SYT17, GOSR1, CPNE7,
RSPO3, PITX1, ROGDI, ARTN, TNRC6C, CADM1, AGBL4, GPKOW, RPH3AL, ESYT2, POMK, FGF2, PCSK5, SDHB, FAM227B, GLRX2, LRRIQ1, LARS1, IPO11, EIF2AK4, CIMAP2, ZER1, CLCN2, CHCHD6, DIMT1,
GALNT16, XRCC6, IFT22, SAMD7, EXOC7, SH3GL2, CCNY, EIF3G, VPS26A, CSRNP2, AP3M1, LYG2, FANCD2, EFNA3, DOCK4, ERCC1, GRHL1, A1CF, OSBPL6, SYN2, MOXD1, PTGES3L, ATAD1, PXDN, FOSL2,
CUL1, DR1, MZB1, RSPO2, ANAPC16, IFT38, FLAD1, L3MBTL3, C8orf58, PLPBP, RIPOR2, SBDS, RYBP, NMD3, IST1, RSL24D1, HCN1, ACADVL, UIMC1, SLC1A1, TRPV6, NGF, ADCY9, GALNT14, TMEM68,
NFU1, TFR2, RTN1, CERS3, PIM2, LAG3, SLC9A4, DPAGT1, ELFN2, MRPL11, JAZF1, NUCKS1, NCAM2, SHTN1, ZP1, CYP8B1, SLC4A10, FBXL6, GMDS, PSD3, PCGF1, PTPN1, NXNL1, ARGLU1, LTN1,
NDEL1, DGKG, TNMD, CYB5R1, CWC22, CPS1, IRX6, ASCC2, CRTAC1, SIRAL2, ALAS1, TFDP1, CALN1, GSTZ1, GMIP, YIPF5, SNCA, ILF2, MMP16, SRP14, ERO1A, TNR, CLIP4, BACE2, BCL9,
COLGALT1, TMEM256, ZNF706, NKAIN2, PPP1R17, ENTR1, GPR176, LMO7, KHDRBS3, CDRT4, NAT14, B3GNT4, EGLN3, LOC100130301, GPN1, RARG, C8orf34, TMEM247, CTDSP2, PCDH20, UBXN2B, SSTR1, TRAIP, STOM, ACTG1,
SSX2IP, WARS2, SRSF7, RBFOX2, NCBP1, AK5, ZRANB3, SUGP2, HSBP1, NFIB, TIPE3, UHRF2, NFKBIZ, EIF2AK3, SLIT2, LMAN2L, MPDZ, KNSTRN, GALNT9, BCL2L2, PPP4R3B, IQCC, MYCT1, CCDC43, FAM8A1,
LDHA, FLJ22184, PSAP, RCHY1, API5, KLC3, BNIP1, FETUB, WDR37, MRPL55, DPM2, SPNS2, FKBP1A, RAB4B, TIFAB, CAMSAP2, ANXA7, SLK, AMMECR1L, PRPF39, TBX20, ORC2, FAM149B1, SNRNP27, PRELID3B,
RIMS4, HEBP1, L2HGDH, C1QL2, IPMK, CCDC169, COL23A1, TADA2A, TRIM44, CAPNS1, SH3RF1, GABRA5, PRNP, CA12, SLC26A4, DPH7, THPO, NBEA, CRYM, MAFF, P4HA2, ADCY6, NXPH3, GPSM3, LY6H,
XKR5, SRA1, ATP6V1F, ZDHHC6, AKAP13, LANCL2, DOCK7, NXT1, DYNLL1, LARP1, DAB2IP, MAPK7, SNX2, CCAR2, CHCHD5, MSH3, ADGRB3, C2CD5, LMBRD2, ARPC5, RASAL1, TBC1D19, FOXN2, LHX2, CS,
MPI, CHST1, COPS8, CPNE6, HNRNPDL, KCNG1, EGR2, CDC73, PSMD3, CRIM1, SLC4A7, ARHGAP1, ABCA8, MCL1, PGBDF, SLC44A3, FANCG, MACROD2, SULF2, TSKU, CEP55, CCNT1, CASP7, ACVR2A, ERGIC1,
AP5M1, ZFP90, NUB1, ZC3H14, ELK1, CD8A, OCRL, ABHD17C, RPS6KB1, TCAF1, EBAG9, ETV1, COL4A1, PJA2, INTS7, SRGAP3, KCTD4, NTRK3, ALOX12B, RNF207, SNX5, ST14, PTPRU, TCTN3, PDK1,
RAB3IP, EIF4EBP2, KIRREL3, SLC50A1, SYNJ1, DDX54, TNFAIP6, PDE1A, RPL19, FYCO1, HOOK1, CLDN9, SLC16A2, EDAR, PRDM10, HINFP, SPTBN1, YWHAG, MIOS, HOXB3, WDR5, ADAM10, RTP4, BMAL2, PTPRN,
ARHGAP39, NARS2, PODN, CPSF4, DDX24, MAPK14, ERLEC1, GCC2, RBM39, GNAI1, KIF26A, FEZF2, P4HB, NDST3, ARMH3, HDAC4, CNIH3, ARHGEF26, PSPH, HABP2, ZNF593, NLGN3, ZNF710, RITA1, KRI1,
OAZ3, LYPD1, ANKLE2, CFAP45, POLR1F, INSIG2, TRIM35, CSTF2T, HYCC1, MVP, TEX38, UBALD2, FOXD1, ASH1L, MAT2A, PDE4A, CLIP1, ADNP2, WASF1, NDUFAF3, CMBL, MED29, B3GALT2, WDR74, CACYBP,
CCDC146, AMZ1, RIOK3, SLC52A2, IDH3A, POLA2, THYN1

Low expression (634):
OR3A3, PADI2, PLBD2, GEMIN6, IMMP2L, FHOD3, MEFV, ARHGEF15, GFER, OTOP3, PPP2R1A, SLC6A19, SETD7, PRND, LAMA3, CLCA4, PAQR7, CTNNAL1, ZIC5, IMPDH1, FREY1, SLC25A25, PLIN1, SHOC1, SLC8A3,
GLRA1, TMC7, TAF4B, SULT2B1, ATRX, ZSCAN29, ZAN, MAF1, TTC36, FERMT3, NOVA1, CDIN1, OPN3, OR52L1, LIPF, LRRC10B, MBIP, PLCL1, TMEM236, PTGFR, HIP1R, ENPP2, PXK, ITGAX, SLCO1B3,
CAVIN4, NRG2, SLC35E2B, FAM219B, SLC35F4, SCN4B, RNF152, LGI3, DCAF12L2, SCRN1, EDIL3, ANXA5, GLB1L, KIF17, BEAN1, CHRNE, LY6G6D, HNRNPR, YTHDC1, MAVS, ARHGAP32, CDKN3, STRA13, ANGPT4, H1-6,
SPESP1, C1orf50, TTF2, INSRR, GZMA, NIPAL4, NHERF2, KLHL25, EGR4, GPRC5B, ZBTB7B, REG1B, KYAT1, ABCC4, NINJ2, TJP3, PARVB, PPY, SEPTIN4, OR10A2, STK36, HERPUD1, SLC38A2, TTN, OR1M1,
PTPN14, SPSB1, SLA2, DNMBP, METRN, LOC101929327, MRPS11, ITGA5, CD300LG, PDYN, MRPS7, ANKRD34C, EHD2, DNAJC27, KCNJ10, SLC26A3, CST8, MYO10, TSSK1B, HGS, NANOS3, RUNDC3B, ATP5PB, PLAAT1, KCTD20,
EPAS1, FPR2, HCN3, DIP2B, AWAT2, ENPP6, GLRA4, AIF1, NDUFAF8, THNSL1, PCYT1A, PLCXD2, MCPH1, DENND6A, ATP2B3, SAT1, TMEM41B, CCDC47, ZNF726, DDR1, TAPBP, KLK6, TOM1L2, DHRS13, AFAP1L1,
PLOD1, PSAT1, ZSWIM9, SMARCC2, OPALIN, PHACTR4, ZNF658, CD3G, FASTKD3, SIM1, MRGPRX2, ANO10, RAB31, ARRDC5, VWA8, PAQR6, GRAMD2B, ENDOG, MED4, DGKI, MYO6, PLCB4, CDH23, HEATR5A, SCAMP1,
CHGB, FA2H, ZSCAN10, PKD2L2, PDCD1, VSIG10, ARHGEF1, IGF2R, DOCK11, PBLD, GALNT13, ARHGEF40, HFM1, GTF3C6, MESD, EMC8, ARHGEF10, INPP5A, SEMA6A, JUP, HHATL, ACP6, ITGAV, PIP5KL1, PSMB6,
CAPN5, SPATC1L, VAT1, UGT8, RGS7, SORBS3, FHDC1, TRIM21, C5orf46, LRIG3, SPIRE1, PHACTR3, FGF23, PLIN4, GEM, ARHGAP30, CLDN22, GJC3, CTSV, CDH1, TPST2, GP2, BPNT2, KANK1, MS4A3,
RIN2, COX6A1, PLEKHG1, CHD7, FAM163A, EGFLAM, HCN4, MICAL3, KIF13A, PACSIN3, CLIC4, TAAR6, SLC1A7, RAB37, RASAL3, PRDX5, CD9, LOC102723899, FGF18, ATP1B3, RBMS1, CYP27A1, SCN10A, OR13A1, USP27X,
C20orf173, ADHFE1, CAMK2D, ERBIN, ZDHHC22, OGFOD3, GIPC2, DCK, SLC39A14, LYZ, PSEN1, TTK, LRCOL1, OXLD1, FAM216B, MICB, ABCA4, H1-2, COL12A1, MMP27, H1-3, TMEM250, GRID2IP, ZSWIM2, EPB41L3,
RPH3A, TATDN2, RPS6KB2, SLC7A10, HAS2, AKR1B1, CASQ2, MPHOSPH10, DIPK2A, NPAS4, OR4K5, CD14, FADS6, TMOD1, TSPAN17, SMAD7, BCCIP, STK11, DNAI2, MRGPRG, HIVEP1, ADGRF5, TMEM258, XKR6, MBOAT1,
CFAP263, ITFG2, TNNT1, ZNF205, FAM124B, SLC2A1, CXXC5, ZNF592, AASS, PRSS57, HEMK1, ZNF296, DOCK8, PAX6, MAPK12, HELQ, LTC4S, LHX9, H3C8, SFPQ, CNTN6, CLDN11, CXCL3, PCGF2, GPX4,
ITPKB, TJAP1, SLC4A9, PLD5, PNP, VARS1, PDIA6, PAPPA, ZNF598, FLYWCH2, ATP6V0E2, SERPINF1, SLC26A5, GIP, VWA5B2, BOK, CD82, GSR, ARHGEF10L, GTPBP10, ASB12, SLC39A13, LRTM2, CCR6, SEMA6D,
WDFY4, SLC30A9, ZNF358, ARMCX6, TBX2, ITGB1, KCNIP4, TLR2, FAIM2, GMNN, SPTSSA, TCF7L2, CADPS, H4C16, CEBPG, DRAXIN, KGD4, COL24A1, MRGPRX4, NCCRP1, SCRN2, MRPS15, LPAR1, TIPRL, CSRP1,
BPGM, MBD4, NDUFA6, LOC100505478, KLRG2, VCPKMT, FXYD4, COL11A2, DKK4, UTF1, VWF, RIIAD1, MOG, FAM168B, PHETA2, LRP2, CRELD1, ARL2BP, MRO, DIO1, SLC20A2, ASPA, WIPI2, ANXA1, NUDT4,
NALCN, GBE1, NDUFA12, KDM2B, CFH, GPR75, FGF8, KCNJ8, PAPSS1, ZNF521, USP6NL, ACBD3, NT5C1B, IFNK, INPP4B, MAPT, PDGFRB, FAM3B, MOK, STEAP2, IFNGR1, PREX2, TM2D2, ALDH1A2, ZNF780B,
CHN2, MCMDC2, RINL, PPP1R14A, PIP4P1, TCN2, IWS1, LY6G6C, SLC15A3, CEP164, DNAJC11, NT5C1A, RND1, PLP2, ADPRH, CORO6, NADK2, RTL8C, IGFBP7, ZNF385A, ANAPC2, SOX13, MAG, SH3BGRL2, STAG2,
A4GALT, PIDD1, RPS27A, PLXNB2, CD248, NHERF1, BCOR, IAH1, KRT222, HBP1, NAT10, KCNH5, GPX1, CHRNA9, ELOVL4, PTGDR2, MSI1, NFASC, ANO6, LGR5, SEC24C, RND2, TIMM8A, LGMN, RASA4,
PALM2AKAP2, SLC12A2, EPHB1, CACNG4, CRYBA2, PGCKA1, TBC1D30, AHNAK, GPR141, STXBP1, RUSC1, TM7SF2, CD48, TCHP, ANKFN1, ZNF526, TNFRSF8, MRPL4, ABCC2, IGFBP2, PPM1N, CPSF2, SYT8, PCDH10, NR1H2,
SCAPER, NT5E, PLEKHA8, RAB8A, PLEKHG3, AMIGO1, DHDDS, LYPLA1, MAP3K4, UBE2Z, FABP4, AKAP12, PTN, SIGLEC8, TANGO6, PACSIN2, FAM228A, TMX3, PSMD1, SPOCK1, TSACC, CCR2, KLK14, SOS2, TNS1,
CUEDC2, PPP1R3F, GRM4, LRRC71, SEMA7A, ZNF276, SLC23A3, ACSL6, FUNDC2, LCOR, ZNRF4, CRHR1, CA14, ANKRD34B, FBXO31, NAA25, WDR25, HERC6, LMOD2, AKNA, NODAL, DNMT3B, ITPK1, A2M, SPOCK3,
SNRNP35, KLRD1, CIB1, SESTD1, NRG3, PCOLCE2, CCDC185, TRIM66, STARD8, NFATC2, PLA2G3, SHD, MORN2, GATM, MAGEA11, CCDC184, ERGIC2, MYO1D, CYP11A1, FCGBP, ADISSP, PRKD1, GIMAP1-GIMAP5, RSPO1, LINGO4,
GPR3, NLRP9, EN1, PLS1, SERPINB1, SLC22A2, RGL3, SHROOM4, RBM48, COX19, EPPK1, ZC3H11D, MOBP, TIRAP, STIP1, EIF4A2, ACYP2, ADAMTS10, NDE1, PPP1R3B, NLRP12, CYP2C9, CYP24A1, WAC, CNTN2,
CDK19, TMEM145, DCST1, MSS51, PDE12, REEP5, NTN4, NIPA2, SYK, ABCD3, LNPEP, RPL24, FRMD4B, FANCC, DISP1, PACC1, DDT, NOD1, FLT3LG, FBXO3, PIGY, NOG, C6orf118, PCDHB11, AICDA,
SCRT2, SNORC, NTAQ1, MXRA8, ENPEP, ITGB4, KIAA2013, SUSD1, GUCD1

Gene set: Subiculum, ventral part, stratum radiatum
